# inviable small spore

Organism: Schizosaccharomyces pombe
Source: PomBase single-locus phenotype annotations

A viability phenotype in which a spore is unable to survive under conditions in which wild type spores survive, and is smaller than normal. An inviable spore does not germinate.

Genes whose perturbation gives this phenotype (2):
- pik3 (phosphatidylinositol 3-kinase Pik3): pik3delta (deletion, microscopy) PMID:12557273
- psy1 (plasma membrane SNARE Psy1): psy1-S1 (amino_acid_mutation, Not assayed or wild type, microscopy) PMID:19202289

Further genes annotated to more specific terms (2):
vps5 vps17

Identifier: FYPO:0000307
Synonyms: lethal; small spore
Parent terms: is a inviable spore with abnormal morphology; is a small spores
Child terms with annotated genes: inviable small spore with abnormal shape (2)
